# KEGG_MEDICUS_REFERENCE_TRANSPORT_OF_NATRIUM_CALCIUM_CHRN

Organism: Homo sapiens
Source: MSigDB 2026.2.Hs, KEGG MEDICUS pathways

Pathway Definition from KEGG: Acetylcholine -> CHRN -> (Na+,Ca2+). Transport of natrium/calcium, CHRN. Pathway ID: N01895. Pathway type: Reference. Pathway class: nt06544 Neuroactive ligand signaling.

Members (7):
- CHRFAM7A (CHRNA7 (exons 5-10) and FAM7A (exons A-E) fusion)
- CHRNA3 (cholinergic receptor nicotinic alpha 3 subunit)
- CHRNA4 (cholinergic receptor nicotinic alpha 4 subunit)
- CHRNA6 (cholinergic receptor nicotinic alpha 6 subunit)
- CHRNA7 (cholinergic receptor nicotinic alpha 7 subunit)
- CHRNB2 (cholinergic receptor nicotinic beta 2 subunit)
- CHRNB4 (cholinergic receptor nicotinic beta 4 subunit)

Exact source: N01895
